Organism: Homo sapiens
Source: DisGeNET, curated associations
Class: Mental or Behavioral Dysfunction

Associated genes (17):
- APP (amyloid beta precursor protein): score 0.30; CTD; 1 papers
- AVP (arginine vasopressin): score 0.30; CTD; 1 papers
- CSF2 (colony stimulating factor 2): score 0.30; CTD; 1 papers
- GNAI1 (G protein subunit alpha i1): score 0.30; CTD; 1 papers
- GNAI3 (G protein subunit alpha i3): score 0.30; CTD; 1 papers
- GRP (gastrin releasing peptide): score 0.30; CTD; 1 papers
- IL1A (interleukin 1 alpha): score 0.30; CTD; 1 papers
- IL2 (interleukin 2): score 0.30; CTD; 1 papers
- IL6 (interleukin 6): score 0.30; CTD; 1 papers
- NGF (nerve growth factor): score 0.30; CTD; 2 papers
- PDYN (prodynorphin): score 0.30; CTD; 1 papers
- POMC (proopiomelanocortin): score 0.30; CTD; 1 papers
- PREP (prolyl endopeptidase): score 0.30; CTD; 1 papers
- TAC1 (tachykinin precursor 1): score 0.30; CTD; 3 papers
- TRH (thyrotropin releasing hormone): score 0.30; CTD; 3 papers
- SIGMAR1 (sigma receptor chaperone 1): score 0.30; CTD; 1 papers
- HRH3 (histamine receptor H3): score 0.30; CTD; 1 papers

Disease: Tactile Amnesia
UMLS: C0750906
